Gene list: regulation of JNK cascade (GO:0046328)
Species: Danio rerio
Database: FishEnrichr library GO Biological Process 2018
Set type: genes annotated to a Gene Ontology biological process

Genes (17):
wnt7ba, dusp22a, axin1, tnfrsf19, dusp22b, phlpp1, edar, pigp, aida, wnt7aa, dusp3b, ankrd6b, dusp10, mapk8ip3, si:dkey-175m17, LOC568110, dusp3a
